microRNA set: MYEF2
Species: Homo sapiens
Database: miEAA, miRTarBase mature

microRNAs (16):
hsa-miR-1-3p hsa-miR-10a-5p hsa-miR-125b-5p hsa-miR-206 hsa-miR-21-5p hsa-miR-26b-5p hsa-miR-3065-5p hsa-miR-4635 hsa-miR-548c-3p hsa-miR-548e-5p hsa-miR-551b-5p hsa-miR-590-3p hsa-miR-613 hsa-miR-7-1-3p hsa-miR-7-2-3p hsa-miR-92a-3p
